Signature: Lung_not_cancer_Golpon04_8genes
Species: Homo sapiens
Database: GeneSigDB
Description: Table 4. Gene transcripts increased in their abundance in emphysema but not alpha1-antitrypsin deficiency?related emphysema
Tissue: Lung not cancer
Study organism: Human
Platform: affy_HuGeneFL
Source paper: PMID 15284076, Table41

Genes (7):
PLD3, HLA-DMA, NCF2, CXCL12, IDH1, HMGA1, CYBA
